GO term: acrosome reaction
Species: Sus scrofa
Database: Gene Ontology annotations
Description: The discharge, by sperm, of a single, anterior secretory granule following the sperm's attachment to the zona pellucida of the oocyte. The process begins with the fusion of the outer acrosomal membrane with the sperm plasma membrane and ends with the exocytosis of the acrosomal contents into the zona pellucida.
Identifier: GO:0007340
Parent terms: is a reproductive process; part of single fertilization
Child terms with annotated genes: membrane fusion involved in acrosome reaction (1); acrosomal vesicle exocytosis (4)
Aspect: biological process
Evidence codes: IBA biological aspect of ancestor; IEA electronic annotation; ISS sequence or structural similarity

Genes annotated directly (5):
- ABHD2 (abhydrolase domain containing 2, acylglycerol lipase): involved in, IEA
- ACR (acrosin): involved in, IBA; IEA; ISS
- SPESP1 (sperm equatorial segment protein 1): involved in, IEA; IBA
- TNP2 (transition protein 2): involved in, IBA
- SYT8 (synaptotagmin 8): involved in, IEA

Further genes annotated to more specific terms (5):
F1SP87 FER1L5 RAB3A RIMS1 ZP4
